polysaccharide binding
Xenopus laevis, Gene Ontology annotations

Binding to a polysaccharide, a polymer of many (typically more than 10) monosaccharide residues linked glycosidically.

Identifier: GO:0030247
Parent terms: is a carbohydrate binding
Child terms with annotated genes: starch binding (3)
Aspect: molecular function
Evidence codes: IEA electronic annotation

Genes annotated directly: enables, IEA (6):
endou.L, enpp1.L, enpp2.L, enpp2.S, epm2a.L, vtn.L

Further genes annotated to more specific terms (2):
- gpcpd1.S (glycerophosphocholine phosphodiesterase 1 S homeolog)
- gpcpd1.L (glycerophosphocholine phosphodiesterase 1 L homeolog)
